# TSHZ1 (teashirt zinc finger homeobox 1)

Organism: Homo sapiens
Source: ChEA3 tissue library, endocrine glands
Content: genes co-expressed with the factor in samples of this tissue

Co-expressed genes (300):
SESN1, CLYBL, RAB39B, RP1-66C13.4, OR7C1, GAST, HBZP1, RP4-675G8.3, ALPG, RPSAP40, MPRIPP1, BTD, KCTD9P4, RS1, RP4-730K3.3, TAC3, OR4C4P, TRIM60P14, REG4, AL049758.2, MTND4LP5, TRIM15, MTND4P10, HMGB1P31, SNRPCP9,
AC018696.1, DYNLL1P1, SNRPCP10, TMEM31, SLC25A6P2, OR7E128P, RP11-760D2.10, DASS-312M4.10, CFAP65, RCC2P8, CTC-518B2.8, RP1-39G22.4, GAPDHP45, MTND2P24, AGTR2, NDUFS5P5, RPL12P21, RP1-232L24.2, AC243734.1, MTCO1P19, RP4-604A21.1, NOP56P1, FAM133CP, MYO1A, ZNF491,
SPRR2B, OR7E24, MTND2P38, GPR37, MOCS1, SHISA3, MTND5P8, CYMP, NCCRP1, RPL12P17, RP11-211A18.1, RP11-757G14.3, ZNF25, C8orf89, RP11-718L23.1, EIF2S3B, KHDC1P1, AC159540.14, OR7D1P, BLOC1S2P1, RP11-807H22.5, RP11-169K19.1, FBXL9P, RP11-1082L8.1, BCL6B,
FAR2P4, ATP5MC2P3, MORF4L2P1, RP11-325E14.2, HSPD1P16, AE000660.4, RP11-1267H10.2, UFSP1, NTS, OR52P1, KNOP1P5, RP11-1084A12.1, KCNA4, RPL7L1P10, FABP1, CH17-262O2.1, FKBP9P1, RP11-586K12.13, COX5BP6, NOTUM, HNRNPCP9, RPL19P11, GNRH2, ERV3-1, TMEM229B,
RP11-1042B17.1, YY2, SPINT4, MPPED1, AKR1B10P2, SATL1, RP11-546B8.3, MTND5P29, MRPL30P1, THAP12P9, CGB2, HS6ST1P1, CCDC152, CDK2AP2P1, PARS2, RP11-309P22.1, MTCO1P24, JRKL, RP11-147K6.2, SLC10A7, MCAT, RP11-230C9.1, LA16C-60G3.6, RP11-366M4.11, GGACT,
AC114812.5, XYLT1, ZNF34, ZNF230, PLA2G5, GPD1L, PLAAT5, RP11-452G18.1, SLC6A5, LMO2, AZI2, RP11-466F5.4, RP1-182O16.2, AC092580.1, LIPT2, TPMTP1, MRPL53P1, NPTX2, SP6, DKKL1, SLC25A20, SLC9A8, GAGE12J, FGFBP3, RPL21P110,
RAB9B, FAM120B, PRSS55, RPL12P35, PLEKHB2, DBIL5P, MAGEC1, PAK6, MTND5P6, RP4-614C10.3, MTND5P7, HAUS6P1, HMGN1P18, RPL9P25, RP11-574M7.1, LSM3P3, EMC2, KATNBL1P6, MTCYBP16, ZNF354A, RP3-375P9.2, RP11-763B22.7, ARL1, FAM86HP, TMCC1,
HNRNPCL1, ADRA2A, AWAT2, COG6, SNRPCP2, RPS2P2, RP11-454P7.3, ALG5, RWDD4P2, ZC2HC1A, TMEM81, ZNF763, SRP72P1, CD46, MAGEB3, SFXN4, KBTBD11, SNRPFP1, SLC1A7, FAM90A1, MTND2P8, H2BP6, PAK5, NLRP9, CHMP5,
SLC25A5P2, TRH, CEACAM3, TRUB1, ITLN1, CNN2P6, TMEM14C, GDI2P1, BBS2, FBXO17, HBE1, TMEM37, RPL7AP58, CH17-264B6.4, RPL7P15, MBL2, TSFM, AGT, SLC25A5P8, SOAT1, CCDC184, TIMCCP1, CALM2P4, NEXMIF, DUSP8P5,
STK24P1, PLPP6, BSN, AC007365.4, RASGEF1A, BTF3P12, ANKRD46, CEMP1, MPND, COA5, MCCC2, IKZF4, SH3BGR, RWDD4P1, OCIAD1, TMEM186, RP11-713C19.2, HSPE1P3, FAT3, MSRA, DRAM2, MADD, ADAM1B, LRRN3, ADAMTS19,
CLEC4D, AC005262.4, UBAC1, NUTF2P6, DHDH, KLK9, ITLN2, MTND1P23, TSPYL1, NDUFA5, AP000357.4, MOB4, PIMREG, RP11-78H18.2, LEFTY2, DDB2, KLK6, WASF3, CCDC3, CHCHD7, KRT8P20, SIGMAR1, GOLGA8H, GRIK1, MTCO1P53,
CENPCP1, TMEM86A, SNRNP25, GHC-210E9.2, RPL23AP38, DLC1, TMEM47, CDKN1B, MMUT, GZMM, SEC63, MTND4P12, FOXO1, MEIS3P2, SRI, NUS1P1, BBX, PROK1, SCPEP1, AC006538.4, SLC9A7P1, ACSS1, PABPC5, RPL35AP21, RP13-228J13.5
